# Sensorineural hearing loss

Organism: Homo sapiens
Source: miEAA, MNDR precursor

microRNAs (529):
hsa-let-7a-1, hsa-let-7a-2, hsa-let-7a-3, hsa-let-7b, hsa-let-7c, hsa-let-7d, hsa-let-7e, hsa-let-7f-1, hsa-let-7f-2, hsa-let-7g, hsa-let-7i, hsa-mir-1-1, hsa-mir-1-2, hsa-mir-100, hsa-mir-101-1, hsa-mir-101-2, hsa-mir-103a-1, hsa-mir-103a-2, hsa-mir-103b-1, hsa-mir-103b-2, hsa-mir-105-1, hsa-mir-105-2, hsa-mir-106a, hsa-mir-106b, hsa-mir-107,
hsa-mir-10a, hsa-mir-10b, hsa-mir-1179, hsa-mir-1181, hsa-mir-1183, hsa-mir-1202, hsa-mir-1207, hsa-mir-122, hsa-mir-1224, hsa-mir-1227, hsa-mir-1228, hsa-mir-1229, hsa-mir-1231, hsa-mir-1233-1, hsa-mir-1233-2, hsa-mir-1234, hsa-mir-124-1, hsa-mir-124-2, hsa-mir-124-3, hsa-mir-1245a, hsa-mir-1245b, hsa-mir-1246, hsa-mir-1249, hsa-mir-1256, hsa-mir-1258,
hsa-mir-125a, hsa-mir-125b-1, hsa-mir-125b-2, hsa-mir-126, hsa-mir-1260a, hsa-mir-1266, hsa-mir-127, hsa-mir-1271, hsa-mir-1273c, hsa-mir-1275, hsa-mir-128-1, hsa-mir-128-2, hsa-mir-1285-1, hsa-mir-1285-2, hsa-mir-1286, hsa-mir-129-1, hsa-mir-129-2, hsa-mir-1290, hsa-mir-1293, hsa-mir-1296, hsa-mir-1297, hsa-mir-1299, hsa-mir-1301, hsa-mir-1302-1, hsa-mir-1302-2,
hsa-mir-1302-3, hsa-mir-1302-4, hsa-mir-1302-5, hsa-mir-1302-6, hsa-mir-1302-7, hsa-mir-1302-8, hsa-mir-1303, hsa-mir-1305, hsa-mir-130a, hsa-mir-130b, hsa-mir-132, hsa-mir-1322, hsa-mir-1323, hsa-mir-133a-1, hsa-mir-133a-2, hsa-mir-133b, hsa-mir-134, hsa-mir-135a-1, hsa-mir-135a-2, hsa-mir-135b, hsa-mir-136, hsa-mir-137, hsa-mir-138-1, hsa-mir-138-2, hsa-mir-139,
hsa-mir-140, hsa-mir-141, hsa-mir-142, hsa-mir-143, hsa-mir-144, hsa-mir-145, hsa-mir-1469, hsa-mir-146a, hsa-mir-146b, hsa-mir-1471, hsa-mir-147a, hsa-mir-147b, hsa-mir-148a, hsa-mir-148b, hsa-mir-149, hsa-mir-150, hsa-mir-151a, hsa-mir-151b, hsa-mir-152, hsa-mir-153-1, hsa-mir-153-2, hsa-mir-154, hsa-mir-155, hsa-mir-15a, hsa-mir-15b,
hsa-mir-16-1, hsa-mir-16-2, hsa-mir-17, hsa-mir-181a-1, hsa-mir-181a-2, hsa-mir-181b-1, hsa-mir-181b-2, hsa-mir-181c, hsa-mir-181d, hsa-mir-182, hsa-mir-1827, hsa-mir-183, hsa-mir-184, hsa-mir-185, hsa-mir-186, hsa-mir-187, hsa-mir-188, hsa-mir-18a, hsa-mir-18b, hsa-mir-1909, hsa-mir-190a, hsa-mir-190b, hsa-mir-191, hsa-mir-1915, hsa-mir-192,
hsa-mir-193a, hsa-mir-193b, hsa-mir-194-1, hsa-mir-194-2, hsa-mir-195, hsa-mir-196a-1, hsa-mir-196a-2, hsa-mir-196b, hsa-mir-197, hsa-mir-198, hsa-mir-199a-1, hsa-mir-199a-2, hsa-mir-199b, hsa-mir-19a, hsa-mir-19b-1, hsa-mir-19b-2, hsa-mir-200a, hsa-mir-200b, hsa-mir-200c, hsa-mir-202, hsa-mir-204, hsa-mir-205, hsa-mir-206, hsa-mir-208a, hsa-mir-208b,
hsa-mir-20a, hsa-mir-20b, hsa-mir-21, hsa-mir-210, hsa-mir-211, hsa-mir-2110, hsa-mir-212, hsa-mir-214, hsa-mir-215, hsa-mir-216a, hsa-mir-216b, hsa-mir-217, hsa-mir-218-1, hsa-mir-218-2, hsa-mir-22, hsa-mir-221, hsa-mir-222, hsa-mir-223, hsa-mir-224, hsa-mir-2355, hsa-mir-23a, hsa-mir-23b, hsa-mir-24-1, hsa-mir-24-2, hsa-mir-25,
hsa-mir-26a-1, hsa-mir-26a-2, hsa-mir-26b, hsa-mir-27a, hsa-mir-27b, hsa-mir-28, hsa-mir-2861, hsa-mir-296, hsa-mir-297, hsa-mir-298, hsa-mir-299, hsa-mir-29a, hsa-mir-29b-1, hsa-mir-29b-2, hsa-mir-29c, hsa-mir-300, hsa-mir-301a, hsa-mir-301b, hsa-mir-302a, hsa-mir-302b, hsa-mir-302c, hsa-mir-302d, hsa-mir-302e, hsa-mir-302f, hsa-mir-30a,
hsa-mir-30b, hsa-mir-30c-1, hsa-mir-30c-2, hsa-mir-30d, hsa-mir-30e, hsa-mir-31, hsa-mir-3130-1, hsa-mir-3130-2, hsa-mir-3148, hsa-mir-3151, hsa-mir-3163, hsa-mir-3179-1, hsa-mir-3179-2, hsa-mir-3179-3, hsa-mir-3186, hsa-mir-3196, hsa-mir-32, hsa-mir-320a, hsa-mir-320b-1, hsa-mir-320b-2, hsa-mir-320c-1, hsa-mir-320c-2, hsa-mir-320d-1, hsa-mir-320d-2, hsa-mir-320e,
hsa-mir-323a, hsa-mir-323b, hsa-mir-324, hsa-mir-325, hsa-mir-326, hsa-mir-328, hsa-mir-329-1, hsa-mir-329-2, hsa-mir-330, hsa-mir-331, hsa-mir-335, hsa-mir-337, hsa-mir-338, hsa-mir-339, hsa-mir-33a, hsa-mir-33b, hsa-mir-340, hsa-mir-342, hsa-mir-345, hsa-mir-346, hsa-mir-34a, hsa-mir-34b, hsa-mir-34c, hsa-mir-361, hsa-mir-362,
hsa-mir-363, hsa-mir-365a, hsa-mir-365b, hsa-mir-367, hsa-mir-369, hsa-mir-370, hsa-mir-371a, hsa-mir-372, hsa-mir-373, hsa-mir-374a, hsa-mir-374b, hsa-mir-375, hsa-mir-376a-1, hsa-mir-376a-2, hsa-mir-376b, hsa-mir-376c, hsa-mir-377, hsa-mir-378a, hsa-mir-378b, hsa-mir-378c, hsa-mir-378d-1, hsa-mir-378d-2, hsa-mir-378e, hsa-mir-378f, hsa-mir-378g,
hsa-mir-378h, hsa-mir-378i, hsa-mir-379, hsa-mir-381, hsa-mir-382, hsa-mir-383, hsa-mir-384, hsa-mir-3940, hsa-mir-409, hsa-mir-410, hsa-mir-411, hsa-mir-421, hsa-mir-422a, hsa-mir-423, hsa-mir-424, hsa-mir-425, hsa-mir-4257, hsa-mir-429, hsa-mir-4306, hsa-mir-431, hsa-mir-432, hsa-mir-433, hsa-mir-448, hsa-mir-449a, hsa-mir-449b,
hsa-mir-449c, hsa-mir-450a-1, hsa-mir-450a-2, hsa-mir-450b, hsa-mir-451a, hsa-mir-451b, hsa-mir-452, hsa-mir-454, hsa-mir-455, hsa-mir-483, hsa-mir-484, hsa-mir-485, hsa-mir-487a, hsa-mir-487b, hsa-mir-488, hsa-mir-489, hsa-mir-490, hsa-mir-491, hsa-mir-492, hsa-mir-493, hsa-mir-494, hsa-mir-495, hsa-mir-497, hsa-mir-498, hsa-mir-499a,
hsa-mir-499b, hsa-mir-500a, hsa-mir-500b, hsa-mir-501, hsa-mir-502, hsa-mir-503, hsa-mir-504, hsa-mir-505, hsa-mir-506, hsa-mir-507, hsa-mir-508, hsa-mir-509-1, hsa-mir-509-2, hsa-mir-509-3, hsa-mir-510, hsa-mir-512-1, hsa-mir-512-2, hsa-mir-513a-1, hsa-mir-513a-2, hsa-mir-513b, hsa-mir-513c, hsa-mir-514a-1, hsa-mir-514a-2, hsa-mir-514a-3, hsa-mir-515-1,
hsa-mir-515-2, hsa-mir-516a-1, hsa-mir-516a-2, hsa-mir-516b-1, hsa-mir-516b-2, hsa-mir-517a, hsa-mir-517c, hsa-mir-518a-1, hsa-mir-518a-2, hsa-mir-518b, hsa-mir-518c, hsa-mir-518e, hsa-mir-518f, hsa-mir-519a-1, hsa-mir-519a-2, hsa-mir-519b, hsa-mir-519c, hsa-mir-519d, hsa-mir-519e, hsa-mir-520a, hsa-mir-520b, hsa-mir-520c, hsa-mir-520d, hsa-mir-520e, hsa-mir-520f,
hsa-mir-520g, hsa-mir-520h, hsa-mir-521-1, hsa-mir-521-2, hsa-mir-522, hsa-mir-523, hsa-mir-524, hsa-mir-525, hsa-mir-526a-1, hsa-mir-526a-2, hsa-mir-526b, hsa-mir-527, hsa-mir-532, hsa-mir-539, hsa-mir-542, hsa-mir-544a, hsa-mir-544b, hsa-mir-548a-1, hsa-mir-548a-2, hsa-mir-548a-3, hsa-mir-548b, hsa-mir-548c, hsa-mir-548d-1, hsa-mir-548d-2, hsa-mir-550a-1,
hsa-mir-550a-2, hsa-mir-550a-3, hsa-mir-550b-1, hsa-mir-550b-2, hsa-mir-551a, hsa-mir-552, hsa-mir-557, hsa-mir-561, hsa-mir-564, hsa-mir-567, hsa-mir-569, hsa-mir-570, hsa-mir-571, hsa-mir-572, hsa-mir-574, hsa-mir-575, hsa-mir-577, hsa-mir-583, hsa-mir-584, hsa-mir-590, hsa-mir-591, hsa-mir-592, hsa-mir-593, hsa-mir-595, hsa-mir-596,
hsa-mir-598, hsa-mir-599, hsa-mir-601, hsa-mir-602, hsa-mir-603, hsa-mir-605, hsa-mir-608, hsa-mir-610, hsa-mir-612, hsa-mir-614, hsa-mir-615, hsa-mir-616, hsa-mir-617, hsa-mir-621, hsa-mir-622, hsa-mir-624, hsa-mir-625, hsa-mir-628, hsa-mir-629, hsa-mir-630, hsa-mir-632, hsa-mir-633, hsa-mir-636, hsa-mir-637, hsa-mir-638,
hsa-mir-640, hsa-mir-642a, hsa-mir-642b, hsa-mir-646, hsa-mir-647, hsa-mir-648, hsa-mir-650, hsa-mir-652, hsa-mir-655, hsa-mir-657, hsa-mir-658, hsa-mir-659, hsa-mir-660, hsa-mir-661, hsa-mir-663a, hsa-mir-663b, hsa-mir-668, hsa-mir-671, hsa-mir-675, hsa-mir-7-1, hsa-mir-7-2, hsa-mir-7-3, hsa-mir-708, hsa-mir-711, hsa-mir-718,
hsa-mir-744, hsa-mir-758, hsa-mir-760, hsa-mir-765, hsa-mir-766, hsa-mir-767, hsa-mir-873, hsa-mir-874, hsa-mir-885, hsa-mir-9-1, hsa-mir-9-2, hsa-mir-9-3, hsa-mir-922, hsa-mir-92a-1, hsa-mir-92a-2, hsa-mir-92b, hsa-mir-93, hsa-mir-933, hsa-mir-938, hsa-mir-941-1, hsa-mir-941-3, hsa-mir-941-4, hsa-mir-942, hsa-mir-944, hsa-mir-95,
hsa-mir-96, hsa-mir-98, hsa-mir-99a, hsa-mir-99b
